Organism: Homo sapiens
Source: Human Phenotype Ontology gene annotations

Genes with this phenotype in their diseases (10):
- ATP6AP1 (ATPase H+ transporting accessory protein 1): immunodeficiency 47 (OMIM:300972, 1/1)
- CR2 (complement C3d receptor 2): immunodeficiency, common variable, 7 (OMIM:614699, 1/1)
- IKZF2 (IKAROS family zinc finger 2): immunodysregulation with variable immunodeficiency and autoimmunity (OMIM:621233, 2/3)
- IRF4 (interferon regulatory factor 4): immunodeficiency 131 (OMIM:621097, 7/7)
- IVNS1ABP (influenza virus NS1A binding protein): immunodeficiency 70 (OMIM:618969, 1/3)
- KDM6A (lysine demethylase 6A): Kabuki syndrome 1 (OMIM:147920, 2/13)
- KMT2D (lysine methyltransferase 2D): Kabuki syndrome 1 (OMIM:147920, 2/13)
- KNSTRN (kinetochore localized astrin (SPAG5) binding protein): Combined immunodeficiency with facio-oculo-skeletal anomalies (ORPHA:221139, frequent)
- PIK3CD (phosphatidylinositol-4,5-bisphosphate 3-kinase catalytic subunit delta): Combined immunodeficiency with facio-oculo-skeletal anomalies (ORPHA:221139, frequent)
- SYK (spleen associated tyrosine kinase): immunodeficiency 82 with systemic inflammation (OMIM:619381, 5/6)

Further genes annotated to more specific terms (3):
CD19, CD81, MS4A1

Phenotype: Decreased circulating total IgG concentration
A reduction beneath the normal level of total immunoglobulin G (IgG) in the blood.
Identifier: HP:0032132
Synonyms: Decreased circulating total IgG
Parent terms: is a Decreased circulating IgG concentration
Child terms with annotated genes: Chronic decreased circulating total IgG concentration (4)
